Organism: Danio rerio
Source: Gene Ontology annotations
Aspect: biological process
Evidence codes: IBA biological aspect of ancestor; IDA direct assay; ISS sequence or structural similarity

Genes annotated directly (2):
- dnd1 (DND microRNA-mediated repression inhibitor 1): involved in, ISS; IBA
- dazl (deleted in azoospermia like): acts upstream of or within, IDA PMID:19838299

Further genes annotated to more specific terms (1):
- bcdin3d (BCDIN3 domain containing)

GO term: negative regulation of miRNA-mediated gene silencing
A process that decreases the rate, frequency, or extent of gene silencing by a microRNA (miRNA).
Identifier: GO:0060965
Synonyms: negative regulation of gene silencing by microRNA; negative regulation of gene silencing by miRNA
Parent terms: is a regulation of miRNA-mediated gene silencing; is a negative regulation of post-transcriptional gene silencing by regulatory ncRNA
Regulates: negatively regulates miRNA-mediated post-transcriptional gene silencing
Child terms with annotated genes: negative regulation of miRNA processing (1)
